Organism: Homo sapiens
Source: Enrichr library Elsevier Pathway Collection
Set type: genes taking part in a curated pathway
Resource: http://www.transgene.ru/disease-pathways/

Genes (14):
- DAXX (death domain associated protein)
- DDIT3 (DNA damage inducible transcript 3)
- FAS (Fas cell surface death receptor)
- FASLG (Fas ligand)
- MAP2K3 (mitogen-activated protein kinase kinase 3)
- MAP2K4 (mitogen-activated protein kinase kinase 4)
- MAP2K6 (mitogen-activated protein kinase kinase 6)
- MAP2K7 (mitogen-activated protein kinase kinase 7)
- MAP3K1 (mitogen-activated protein kinase kinase kinase 1)
- MAP3K5 (mitogen-activated protein kinase kinase kinase 5)
- MAPK14 (mitogen-activated protein kinase 14)
- MAPK8 (mitogen-activated protein kinase 8)
- TRADD (TNFRSF1A associated via death domain)
- TRAF2 (TNF receptor associated factor 2)

Set: TNFRSF6 -> DDIT3 Signaling
